# THAP9-AS1

Organism: Homo sapiens
Source: Enrichr library lncHUB lncRNA Co-Expression
Set type: genes whose expression correlates most with the named gene across public RNA-seq samples
Resource: https://amp.pharm.mssm.edu/lnchub/

Genes (100):
ADAT2, AGAP4, AGAP6, ALPK1, ARGLU1, CCAR1, CCDC14, CCDC66, CCNL1, CCNL2, CCNT2, CENATAC, CEP152, CEP295, CEP95, CLHC1, CLK1, CLK2, DDX39B, DMTF1, FAM76B, FNBP4, GNRH1, GOLGA6L4, GOLGA6L9,
HAUS3, HNRNPD, HNRNPDL, HNRNPH1, HSPBAP1, IFT80, KHDC4, KNTC1, LIN54, LUC7L3, MITD1, MSANTD2, MTF2, MYSM1, NKTR, NPIPB11, NPIPB12, NPIPB13, NPIPB2, NPIPB3, NPIPB4, NPIPB5, NPIPB8, ODF2L, ORMDL1,
PAXBP1, PMS1, PNISR, PNN, POLG2, PPWD1, PRPF38B, RASA2, RBM25, RBM39, RNPC3, RSRC2, RSRP1, SCLT1, SF3B1, SFPQ, SLC25A36, SREK1, SRSF10, SRSF11, SRSF2, SRSF4, STX16, TAF1D, TARBP1,
TCERG1, THAP9, THOC1, THUMPD2, TIA1, TRA2A, TRA2B, TRMT13, U2SURP, VCPKMT, WDR27, XPO1, YTHDC1, ZBED5, ZC3H8, ZCCHC8, ZFC3H1, ZGRF1, ZMYM6, ZNF121, ZNF26, ZNF326, ZNF354B, ZNF700, ZRANB2
